Factor: MCM7 (minichromosome maintenance complex component 7) (part 3 of 5)
Species: Homo sapiens
Database: GTRD 20.06
Method: at least one ChIP-seq meta-cluster of the factor in the promoter, -1000 to +100 bp from the transcription start site

Bound genes, continued:
ENSG00000260274, ENSG00000260281, ENSG00000260338, ENSG00000260340, ENSG00000260347, ENSG00000260382, ENSG00000260441, ENSG00000260469, ENSG00000260475, ENSG00000260493, ENSG00000260565, ENSG00000260572, ENSG00000260608, ENSG00000260624, ENSG00000260657, ENSG00000260702, ENSG00000260726, ENSG00000260742, ENSG00000260746, ENSG00000260774, ENSG00000260776, ENSG00000260778, ENSG00000260806, ENSG00000260905, ENSG00000260909,
ENSG00000260924, ENSG00000260992, ENSG00000261067, ENSG00000261071, ENSG00000261092, ENSG00000261239, ENSG00000261242, ENSG00000261245, ENSG00000261303, ENSG00000261416, ENSG00000261420, ENSG00000261423, ENSG00000261424, ENSG00000261427, ENSG00000261431, ENSG00000261442, ENSG00000261472, ENSG00000261575, ENSG00000261582, ENSG00000261588, ENSG00000261606, ENSG00000261672, ENSG00000261680, ENSG00000261691, ENSG00000261723,
ENSG00000261725, ENSG00000261832, ENSG00000261863, ENSG00000261864, ENSG00000261886, ENSG00000262008, ENSG00000262031, ENSG00000262133, ENSG00000262248, ENSG00000262316, ENSG00000262408, ENSG00000262434, ENSG00000262481, ENSG00000262633, ENSG00000262651, ENSG00000262678, ENSG00000262691, ENSG00000262879, ENSG00000262880, ENSG00000262950, ENSG00000262962, ENSG00000263020, ENSG00000263082, ENSG00000263126, ENSG00000263293,
ENSG00000263585, ENSG00000263781, ENSG00000263809, ENSG00000263862, ENSG00000263873, ENSG00000263884, ENSG00000264116, ENSG00000264138, ENSG00000264216, ENSG00000264324, ENSG00000264388, ENSG00000264431, ENSG00000264527, ENSG00000264545, ENSG00000264589, ENSG00000264697, ENSG00000264860, ENSG00000264920, ENSG00000264971, ENSG00000265028, ENSG00000265125, ENSG00000265179, ENSG00000265262, ENSG00000265316, ENSG00000265342,
ENSG00000265453, ENSG00000265743, ENSG00000265794, ENSG00000266009, ENSG00000266050, ENSG00000266101, ENSG00000266120, ENSG00000266184, ENSG00000266190, ENSG00000266473, ENSG00000266501, ENSG00000266535, ENSG00000266824, ENSG00000266891, ENSG00000266904, ENSG00000266905, ENSG00000266913, ENSG00000266978, ENSG00000266989, ENSG00000267082, ENSG00000267084, ENSG00000267110, ENSG00000267113, ENSG00000267125, ENSG00000267144,
ENSG00000267147, ENSG00000267166, ENSG00000267194, ENSG00000267199, ENSG00000267209, ENSG00000267228, ENSG00000267278, ENSG00000267280, ENSG00000267375, ENSG00000267395, ENSG00000267408, ENSG00000267416, ENSG00000267422, ENSG00000267432, ENSG00000267477, ENSG00000267506, ENSG00000267518, ENSG00000267623, ENSG00000267628, ENSG00000267656, ENSG00000267661, ENSG00000267678, ENSG00000267691, ENSG00000267737, ENSG00000267750,
ENSG00000267760, ENSG00000267764, ENSG00000267765, ENSG00000267775, ENSG00000267779, ENSG00000267786, ENSG00000267852, ENSG00000267858, ENSG00000267952, ENSG00000267990, ENSG00000268067, ENSG00000268149, ENSG00000268153, ENSG00000268205, ENSG00000268295, ENSG00000268326, ENSG00000268357, ENSG00000268400, ENSG00000268434, ENSG00000268518, ENSG00000268564, ENSG00000268758, ENSG00000268784, ENSG00000268823, ENSG00000268938,
ENSG00000268997, ENSG00000269025, ENSG00000269130, ENSG00000269139, ENSG00000269354, ENSG00000269388, ENSG00000269495, ENSG00000269516, ENSG00000269533, ENSG00000269540, ENSG00000269549, ENSG00000269552, ENSG00000269590, ENSG00000269622, ENSG00000269646, ENSG00000269667, ENSG00000269741, ENSG00000269859, ENSG00000269921, ENSG00000269961, ENSG00000269968, ENSG00000269998, ENSG00000270024, ENSG00000270136, ENSG00000270149,
ENSG00000270177, ENSG00000270204, ENSG00000270209, ENSG00000270273, ENSG00000270299, ENSG00000270308, ENSG00000270313, ENSG00000270393, ENSG00000270411, ENSG00000270494, ENSG00000270495, ENSG00000270516, ENSG00000270562, ENSG00000270575, ENSG00000270578, ENSG00000270598, ENSG00000270604, ENSG00000270605, ENSG00000270673, ENSG00000270708, ENSG00000270761, ENSG00000270775, ENSG00000270799, ENSG00000270811, ENSG00000270842,
ENSG00000271040, ENSG00000271086, ENSG00000271099, ENSG00000271113, ENSG00000271138, ENSG00000271159, ENSG00000271267, ENSG00000271332, ENSG00000271355, ENSG00000271362, ENSG00000271380, ENSG00000271404, ENSG00000271414, ENSG00000271482, ENSG00000271484, ENSG00000271525, ENSG00000271609, ENSG00000271810, ENSG00000271853, ENSG00000271855, ENSG00000271888, ENSG00000271918, ENSG00000272053, ENSG00000272057, ENSG00000272081,
ENSG00000272086, ENSG00000272146, ENSG00000272154, ENSG00000272162, ENSG00000272172, ENSG00000272180, ENSG00000272195, ENSG00000272282, ENSG00000272442, ENSG00000272446, ENSG00000272502, ENSG00000272523, ENSG00000272562, ENSG00000272694, ENSG00000272734, ENSG00000272762, ENSG00000272772, ENSG00000272888, ENSG00000272896, ENSG00000272916, ENSG00000272921, ENSG00000272927, ENSG00000272931, ENSG00000272933, ENSG00000272980,
ENSG00000273004, ENSG00000273049, ENSG00000273084, ENSG00000273106, ENSG00000273129, ENSG00000273154, ENSG00000273189, ENSG00000273217, ENSG00000273249, ENSG00000273269, ENSG00000273291, ENSG00000273345, ENSG00000273472, ENSG00000273485, ENSG00000273618, ENSG00000273674, ENSG00000273724, ENSG00000273734, ENSG00000273851, ENSG00000274293, ENSG00000274310, ENSG00000274381, ENSG00000274468, ENSG00000274481, ENSG00000274594,
ENSG00000274819, ENSG00000274832, ENSG00000274884, ENSG00000274915, ENSG00000274934, ENSG00000275038, ENSG00000275054, ENSG00000275084, ENSG00000275130, ENSG00000275157, ENSG00000275234, ENSG00000275294, ENSG00000275372, ENSG00000275387, ENSG00000275414, ENSG00000275480, ENSG00000275625, ENSG00000275646, ENSG00000275674, ENSG00000275725, ENSG00000275929, ENSG00000275939, ENSG00000275944, ENSG00000275945, ENSG00000275958,
ENSG00000276019, ENSG00000276048, ENSG00000276087, ENSG00000276206, ENSG00000276397, ENSG00000276412, ENSG00000276427, ENSG00000276460, ENSG00000276556, ENSG00000276609, ENSG00000276627, ENSG00000276680, ENSG00000276771, ENSG00000276919, ENSG00000276991, ENSG00000277099, ENSG00000277188, ENSG00000277413, ENSG00000277427, ENSG00000277479, ENSG00000277496, ENSG00000277500, ENSG00000277509, ENSG00000277511, ENSG00000277524,
ENSG00000277599, ENSG00000277611, ENSG00000277715, ENSG00000277748, ENSG00000277782, ENSG00000277828, ENSG00000277830, ENSG00000277967, ENSG00000278013, ENSG00000278020, ENSG00000278050, ENSG00000278144, ENSG00000278180, ENSG00000278237, ENSG00000278275, ENSG00000278305, ENSG00000278404, ENSG00000278408, ENSG00000278480, ENSG00000278526, ENSG00000278592, ENSG00000278744, ENSG00000278745, ENSG00000278754, ENSG00000278778,
ENSG00000278819, ENSG00000278860, ENSG00000278863, ENSG00000278865, ENSG00000278874, ENSG00000278883, ENSG00000278926, ENSG00000278933, ENSG00000278941, ENSG00000278977, ENSG00000278980, ENSG00000279009, ENSG00000279011, ENSG00000279023, ENSG00000279033, ENSG00000279044, ENSG00000279066, ENSG00000279069, ENSG00000279073, ENSG00000279082, ENSG00000279083, ENSG00000279084, ENSG00000279087, ENSG00000279095, ENSG00000279097,
ENSG00000279107, ENSG00000279114, ENSG00000279118, ENSG00000279122, ENSG00000279123, ENSG00000279125, ENSG00000279126, ENSG00000279140, ENSG00000279142, ENSG00000279152, ENSG00000279176, ENSG00000279222, ENSG00000279227, ENSG00000279233, ENSG00000279256, ENSG00000279257, ENSG00000279275, ENSG00000279276, ENSG00000279283, ENSG00000279329, ENSG00000279388, ENSG00000279397, ENSG00000279422, ENSG00000279426, ENSG00000279429,
ENSG00000279430, ENSG00000279431, ENSG00000279441, ENSG00000279453, ENSG00000279465, ENSG00000279471, ENSG00000279472, ENSG00000279481, ENSG00000279490, ENSG00000279491, ENSG00000279498, ENSG00000279499, ENSG00000279517, ENSG00000279520, ENSG00000279551, ENSG00000279584, ENSG00000279591, ENSG00000279604, ENSG00000279608, ENSG00000279613, ENSG00000279629, ENSG00000279635, ENSG00000279648, ENSG00000279653, ENSG00000279655,
ENSG00000279676, ENSG00000279683, ENSG00000279691, ENSG00000279692, ENSG00000279705, ENSG00000279708, ENSG00000279742, ENSG00000279752, ENSG00000279753, ENSG00000279757, ENSG00000279768, ENSG00000279771, ENSG00000279785, ENSG00000279799, ENSG00000279803, ENSG00000279809, ENSG00000279812, ENSG00000279827, ENSG00000279829, ENSG00000279840, ENSG00000279841, ENSG00000279846, ENSG00000279861, ENSG00000279869, ENSG00000279905,
ENSG00000279906, ENSG00000279908, ENSG00000279925, ENSG00000279926, ENSG00000279963, ENSG00000279964, ENSG00000279986, ENSG00000280016, ENSG00000280024, ENSG00000280028, ENSG00000280041, ENSG00000280046, ENSG00000280104, ENSG00000280132, ENSG00000280143, ENSG00000280158, ENSG00000280161, ENSG00000280168, ENSG00000280178, ENSG00000280180, ENSG00000280182, ENSG00000280185, ENSG00000280187, ENSG00000280194, ENSG00000280200,
ENSG00000280211, ENSG00000280216, ENSG00000280222, ENSG00000280229, ENSG00000280247, ENSG00000280251, ENSG00000280274, ENSG00000280282, ENSG00000280287, ENSG00000280305, ENSG00000280323, ENSG00000280327, ENSG00000280338, ENSG00000280340, ENSG00000280359, ENSG00000280362, ENSG00000280363, ENSG00000280368, ENSG00000280388, ENSG00000280392, ENSG00000280404, ENSG00000280422, ENSG00000280426, ENSG00000280431, ENSG00000280438,
ENSG00000280571, ENSG00000280607, ENSG00000280755, ENSG00000280836, ENSG00000280893, ENSG00000280968, ENSG00000280987, ENSG00000281008, ENSG00000281010, ENSG00000281267, ENSG00000281311, ENSG00000281359, ENSG00000281501, ENSG00000281523, ENSG00000281641, ENSG00000281657, ENSG00000281938, ENSG00000282024, ENSG00000282199, ENSG00000282222, ENSG00000282306, ENSG00000282501, ENSG00000282527, ENSG00000282682, ENSG00000282697,
ENSG00000282827, ENSG00000282840, ENSG00000282940, ENSG00000282975, ENSG00000282993, ENSG00000282996, ENSG00000283097, ENSG00000283151, ENSG00000283187, ENSG00000283198, ENSG00000283228, ENSG00000283249, ENSG00000283251, ENSG00000283263, ENSG00000283310, ENSG00000283332, ENSG00000283356, ENSG00000283411, ENSG00000283430, ENSG00000283445, ENSG00000283467, ENSG00000283518, ENSG00000283549, ENSG00000283563, ENSG00000283580,
ENSG00000283590, ENTPD2, ENTPD4, ENTPD6, ENTPD7, ENTR1, ENTREP2, ENTREP3, EOLA1, EOLA1-DT, EOLA2-DT, EP300, EP400, EPAS1, EPB41L1, EPB41L2, EPB41L3, EPB41L4A, EPB42, EPC1, EPC1-AS1, EPCAM, EPCIP-AS1, EPHA1, EPHA1-AS1,
EPHA10, EPHA3, EPHA4, EPHA5, EPHA5-AS1, EPHB2, EPHB4, EPHB6, EPHX3, EPN1, EPN2, EPN3, EPS15-AS1, EPS8, EPS8L1, EPS8L3, ERBB2, ERBB3, ERBB4, ERBIN, ERC2, ERC2-IT1, ERCC1, ERCC2, ERCC4,
ERCC6, ERCC6L2, ERCC6L2-AS1, EREG, ERF, ERFE, ERG, ERGIC3, ERI1, ERI2, ERI3, ERI3-IT1, ERICH3, ERICH4, ERICH5, ERICH6B, ERLEC1, ERMAP, ERMARD, ERN2, ERO1B, ERP29, ERP44, ERRFI1, ERVK3-1,
ERVW-1, ESAM, ESCO1, ESCO2, ESM1, ESPN, ESR1, ESRP1, ESRP2, ESRRA, ESYT1, ESYT3, ETDC, ETFA, ETFB, ETFDH, ETNK1, ETNK1-DT, ETS1, ETV5, ETV5-AS1, ETV6, ETV7, EVC, EVI5L,
EVL, EVPL, EVX1, EWSAT1, EWSR1P1, EXD1, EXD3, EXO1, EXOC3, EXOC3L1, EXOC4, EXOC5, EXOC6, EXOC7, EXOSC10, EXOSC3, EXOSC8P1, EXOSC9, EXT1, EXTL1, EXTL2, EXTL3, EYA4, EZH1, EZH2,
EZR, F11R, F2, F2RL1, F7, FAABTP, FAAH, FAAP100, FABP5, FABP5P5, FABP6, FADD, FADS1, FADS2, FADS3, FAF1, FAHD2A, FAIM2, FALEC, FAM107B, FAM110A, FAM110B, FAM114A1, FAM114A2, FAM117A,
FAM117B, FAM120A, FAM120AOS, FAM120B, FAM131A, FAM131B, FAM133A, FAM133B, FAM135B, FAM138B, FAM13A, FAM13C, FAM149A, FAM151B-DT, FAM163B, FAM167A, FAM169A, FAM170B, FAM171B, FAM174A-DT, FAM174B, FAM174C, FAM184B, FAM186B, FAM187A,
FAM193B, FAM199X, FAM204A, FAM20C, FAM216A, FAM217B, FAM219B, FAM220A, FAM221A, FAM221B, FAM222A-AS1, FAM222B, FAM227A, FAM227B, FAM228B, FAM229A, FAM229B, FAM234A, FAM239C, FAM30A, FAM3D, FAM43A, FAM47E, FAM47E-STBD1, FAM53A,
FAM76A, FAM76B, FAM78A, FAM78B, FAM81A, FAM86HP, FAM89A, FAM8A1, FAM90A1, FANCA, FANCD2, FANCD2OS, FANCI, FANCM, FANK1, FAP, FARP1, FASTK, FASTKD1, FASTKD2, FASTKD3, FASTKD4, FAXDC2, FBH1, FBLIM1,
FBLN1, FBLN2, FBLN5, FBN1, FBN1-DT, FBN2, FBP1, FBP2, FBRS, FBRSL1, FBXL13, FBXL14, FBXL16, FBXL18, FBXL19, FBXL20, FBXL4, FBXL6, FBXL7, FBXL9P, FBXO11, FBXO15, FBXO17, FBXO2, FBXO24,
FBXO25, FBXO27, FBXO33, FBXO34, FBXO34-AS1, FBXO38, FBXO4, FBXO41, FBXO43, FBXO45, FBXO48, FBXO8, FBXO9, FBXW11, FBXW2, FBXW5, FBXW7, FCGR3A, FCHO1, FCHO2, FCHSD1, FCHSD2, FCMR, FCN3, FCRL2,
FCRL3-AS1, FCRLA, FCSK, FDFT1, FDPS, FENDRR, FER, FER1L4, FERD3L, FERMT1, FERMT2, FERRY3, FES, FEZ2, FEZF1-AS1, FGD3, FGD4, FGD5-AS1, FGF1, FGF10, FGF10-AS1, FGF11, FGF12, FGF12-AS1, FGF14-AS2,
FGF20, FGF3, FGF4, FGF6, FGFR1, FGFR2, FGFR3, FGFR3P2, FGFR4, FGGY, FGR, FH, FHAD1, FHDC1, FHIP1B, FHL1, FHL3, FHOD1, FICD, FIGN, FIGNL1, FIGNL2, FILIP1L, FIMP1, FIP1L1,
FIRRM, FITM1, FIZ1, FKBP14, FKBP4, FKBP9, FKRP, FLAD1, FLCN, FLG-AS1, FLI1, FLII, FLJ13224, FLJ16779, FLJ30679, FLNA, FLNB, FLNC, FLOT1, FLOT2, FLRT3, FLT1, FLT3LG, FLT4, FLVCR1,
FLVCR1-DT, FLYWCH1, FLYWCH1-AS1, FLYWCH2, FMC1-LUC7L2, FMN1, FMNL1, FMO2, FMO5, FMO9P, FN1, FN3KRP, FNBP1L, FNBP4, FNDC1-IT1, FNDC5, FNIP1, FNTB, FOCAD, FOCAD-AS1, FOLH1B, FOLR3, FOSB, FOSL2, FOXA2,
FOXB1, FOXB2, FOXC1, FOXD1, FOXD3, FOXD3-AS1, FOXF1, FOXF2-DT, FOXH1, FOXJ1, FOXJ3, FOXK2, FOXL2NB, FOXM1, FOXN1, FOXN3, FOXN3-AS1, FOXN4, FOXO1, FOXO6-AS1, FOXP1, FOXP2, FOXP3, FOXP4, FOXP4-AS1,
FOXRED1, FOXRED2, FP325332.1, FP565171.1, FRA10AC1, FREM1, FRG1, FRG1-DT, FRG1CP, FRG1HP, FRMD3, FRMD4A, FRMD5, FRMD6, FRMPD2, FRMPD3, FRS2, FSCN2, FSCN3, FSIP2, FST, FSTL1, FSTL4, FTCD, FTCD-AS1,
FTCDNL1, FTH1, FTH1P10, FTL, FTLP10, FTO, FTSJ1, FUBP3, FUCA1, FUOM, FURIN, FUS, FUT2, FUT8, FXR1, FXYD1, FXYD3, FXYD5, FXYD6, FXYD7, FYB1, FYB2, FYCO1, FYN, FZD10-AS1,
FZD3, FZD6, G3BP1, G3BP2, G6PC3, G6PD, GAB1, GAB2, GAB4, GABBR1, GABBR2, GABPA, GABPB1, GABRA1, GABRA2, GABRB1, GABRB2, GABRB3, GABRE, GABRR2, GACAT1, GAD1, GADD45A, GADD45B, GAL,
GAL3ST1, GAL3ST3, GALK2, GALNS, GALNT1, GALNT10, GALNT11, GALNT12, GALNT14, GALNT15, GALNT16, GALNT2, GALNT3, GALNT5, GALNT6, GALNT7-DT, GALNT9, GALNTL5, GALP, GALT, GANAB, GAPDHP34, GAPDHS, GAR1, GAR1-DT,
GAREM1, GAREM2, GARIN3, GARIN4, GARIN5A, GARNL3, GART, GAS1, GAS2, GAS2L3, GAS5, GAS7, GAS8-AS1, GASK1B, GASK1B-AS1, GAST, GATA1, GATA2, GATA4, GATA6, GATAD1, GATAD2A, GATB, GATC, GATD1,
GATM, GBA1, GBA1LP, GBA2, GBA3, GBP2, GBX2, GCA, GCAWKR, GCC1, GCGR, GCH1, GCK, GCKR, GCLC, GCN1, GCNA, GCNT1, GCNT2, GCNT3, GDAP1, GDAP2, GDE1, GDF1, GDF11,
GDF5, GDF6, GDI2, GDNF, GDPD3, GDPD4, GDPD5, GDPGP1, GEMIN6, GEMIN8, GET1, GET4, GFAP, GFI1B, GFM1, GFM2, GFOD1, GFOD2, GFUS, GFY, GGA3, GGCTP1, GGNBP2, GGPS1, GGT1,
GGT6, GGT7, GHR, GHRH, GHRHR, GID4, GID8, GIGYF1, GIGYF2, GIHCG, GIMAP3P, GIMAP4, GIN1, GINS4, GIPC1, GIPR, GIT1, GIT2, GJA4, GJC1, GJD3, GK5, GKAP1, GLB1, GLB1L,
GLB1L2, GLCCI1, GLCE, GLDC, GLI1, GLI2, GLI3, GLI4, GLIS2, GLIS3, GLMN, GLOD4, GLP2R, GLRA1, GLRA2, GLRX3, GLRX5, GLS, GLS2, GLT8D2, GLTP, GLUD1, GLUL, GLYATL1-AS1, GLYR1,
GM2A, GMCL1, GMDS, GMDS-DT, GMFG, GMIP, GMNC, GMPPA, GNA11, GNA14, GNA15, GNA15-DT, GNAI2, GNAI3, GNAL, GNAO1, GNAO1-DT, GNAQ, GNAS, GNAS-AS1, GNAT2, GNB1, GNB1-DT, GNB1L, GNB2,
GNB3, GNE, GNG2, GNG5, GNG8, GNL1, GNL2, GNL3, GNPAT, GNRH2, GNRHR2, GOLGA1, GOLGA2, GOLGA2P5, GOLGA7B, GOLGB1, GOLIM4, GOLM1, GOLPH3, GOLPH3L, GOLT1B, GON4L, GOPC, GORAB, GORAB-AS1,
GORASP1, GOSR1, GOSR2, GOT2P1, GP1BA, GPAA1, GPALPP1, GPANK1, GPAT3, GPATCH2L, GPATCH3, GPATCH4, GPBP1, GPBP1L1, GPC1, GPC3, GPC5, GPC6, GPCPD1, GPD1, GPD1L, GPER1, GPHA2, GPI, GPM6A,
GPM6B, GPN3, GPR108, GPR132, GPR137, GPR137C, GPR139, GPR146, GPR150, GPR157, GPR160, GPR161, GPR162, GPR166P, GPR176, GPR176-DT, GPR199P, GPR3, GPR37, GPR50-AS1, GPR79P, GPR83, GPR85, GPRC5A, GPRC5B,
GPRC5D-AS1, GPRIN2, GPS1, GPS2, GPSM2, GPSM3, GPT2, GPX1, GPX3, GRAMD1A, GRAMD1B, GRAMD2A, GRAMD2B, GRAMD4, GRAP2, GRB10, GRB2, GRB7, GREB1L, GREP1, GRHL1, GRHL3, GRHPR, GRIA1, GRIA3,
GRIK3, GRIK4, GRIK5, GRIN1, GRIN2A, GRIN2D, GRIN3B, GRIP1, GRIP2, GRIPAP1, GRK2, GRK5, GRK5-AS1, GRK6, GRM2, GRM3, GRM4, GRM7, GRM8, GRN, GRTP1-AS1, GS1-24F4.2, GSDMC, GSDMD, GSDME,
GSE1, GSG1, GSG1L, GSG1L2, GSK3B, GSK3B-DT, GSKIP, GSN, GSR, GSTM3, GSTO2, GSTP1, GSTZ1, GSX2, GTF2A1, GTF2A1-AS1, GTF2A1L, GTF2A2, GTF2E2, GTF2F1, GTF2F2, GTF2H2C, GTF2H3, GTF2H4, GTF2H5,
GTF2IP15, GTF2IRD1, GTF2IRD2B, GTF3A, GTF3C1, GTF3C2-AS1, GTF3C3, GTF3C4, GTF3C5, GTPBP1, GTPBP2, GTPBP3, GTPBP6, GTSCR1, GTSE1-DT, GTSF1L, GUCA1A, GUCD1, GUCY1A1, GUCY2D, GUCY2GP, GUK1, GUSB, GUSBP1, GUSBP11,
GXYLT2, GYPB, GYS1, GZF1, GZMK, H1-0, H1-9P, H2AC10P, H2AC11, H2AC15, H2AC20, H2AJ, H2AZ2-DT, H2BC1, H2BC11, H2BC26, H2BC3, H2BP9, H3-3A, H3-3B, H3C9P, H3P1, H3P19, H3P32, H4C16,
H6PD, HABP2, HABP4, HACD3, HACE1, HACL1, HACL2, HADH, HADHA, HAGH, HAO2, HAP1, HAPLN2, HAPLN4, HAPSTR1, HARBI1, HAS1, HAUS1, HAUS5, HAVCR1, HBP1, HCFC2, HCG18, HCG22, HCG4P8,
HCG9, HCN1, HCN3, HCN4, HCRT, HDAC1, HDAC10, HDAC11, HDAC3, HDAC4, HDAC4-AS1, HDAC5, HDAC7, HDDC2, HDDC3, HDGF, HDGFL2, HDGFL3, HDHD3, HDLBP, HEATR5A-DT, HEATR5B, HEBP1, HEBP2, HECTD1,
HECTD4, HECW1, HECW2-AS1, HEMK1, HENMT1, HEPACAM, HERC1, HERC2, HERC3, HERC5, HES5, HES6, HEXA, HEXD, HEXIM2-AS2, HEY2, HFE, HFM1, HGF, HGFAC, HGH1, HHAT, HHATL, HHIPL2, HIBADH,
HIBCH, HIC1, HID1, HIF1AN, HIF3A, HIGD1A, HIGD1AP8, HINFP, HINT2, HIP1, HIP1R, HIPK2, HIPK3, HIRA, HISLA, HIST1H3B, HIST1H3C, HIVEP3, HJV, HK3, HKDC1, HLA-DMA, HLA-DOA, HLA-DPA1, HLA-DRB1,
HLA-F, HLA-G, HLA-H, HLCS, HLCS-AS1, HLF, HLMR1, HLTF, HLTF-AS1, HM13, HM13-AS1, HM13-IT1, HMBOX1, HMBS, HMCES, HMCN2, HMG20A, HMG20B, HMGB1, HMGB1P49, HMGB1P50, HMGB2, HMGB3, HMGCL, HMGCR,
HMGCS1, HMGN1P17, HMGN4, HMGXB4, HMOX1, HMOX2, HMX3, HNF1A, HNF4A, HNF4A-AS1, HNRNPA1, HNRNPA2B1, HNRNPAB, HNRNPH1, HNRNPH1P1, HNRNPM, HNRNPR, HNRNPU, HNRNPUL1, HOMER1, HOMER3, HOOK2, HOOK3, HORMAD1, HOTAIRM1,
HOXA10-HOXA9, HOXA11-AS, HOXA13, HOXA2, HOXA3, HOXA5, HOXA7, HOXA9, HOXB-AS1, HOXB-AS3, HOXB-AS4, HOXB1, HOXB2, HOXB3, HOXB6, HOXB7, HOXB9, HOXC10, HOXC11, HOXC12, HOXC4, HOXC6, HP1BP3, HPCA, HPCAL1,
HPGD, HPS1, HPS4, HPS6, HPX, HR, HRAS, HRC, HRH1, HRH2, HS1BP3, HS2ST1, HS3ST2, HS6ST3, HSCB, HSD11B1, HSD17B1-AS1, HSD17B12, HSD17B2, HSD17B3, HSD17B3-AS1, HSD52, HSDL1, HSF1, HSF2BP,
HSF4, HSPA12B, HSPA5-DT, HSPA8, HSPA9, HSPB2-C11orf52, HSPB6, HSPB7, HSPD1, HSPD1P12, HSPE1, HSPE1-MOB4, HSPG2, HTATIP2, HTD2, HTN1, HTR1A, HTR1E, HTR3A, HTR3C, HTR3E-AS1, HTR5A-AS1, HTR7P1, HTRA1, HTRA2,
HTT, HUS1, HUWE1, HVCN1, HYAL2, HYAL3, HYDIN, HYI, HYKK, IBA57, ICAM1, ICAM4-AS1, ICAM5, ICE1, ICMT-DT, ID2-AS1, IDH1, IDH2, IDH3B, IDS, IDUA, IER3IP1, IER5L, IFFO1, IFFO2,
IFI16, IFI27L2, IFITM10, IFITM5, IFNA14, IFNAR1, IFNGR2, IFNW1, IFNWP18, IFRD1, IFRD2, IFT140, IFT172, IFT20, IFT22, IFT25, IFT38, IFT46, IFT56, IFT74-AS1, IFT80, IFT81, IGDCC3, IGDCC4, IGF1,
IGF1R, IGF2BP1, IGF2BP2, IGF2BP2-AS1, IGF2BP3, IGF2R, IGFBP2, IGFBP3, IGFBP5, IGFBP6, IGFBP7, IGFBPL1, IGFL1P2, IGFL2, IGFL4, IGFN1, IGHD2-15, IGHD2-2, IGHD2-21, IGHD3-10, IGHD3-9, IGHD6-25, IGHJ3, IGHJ4, IGHJ5,
IGHV1-18, IGHV1-67, IGHV5-51, IGHVIII-67-2, IGIP, IGKC, IGKV2D-19, IGLJ7, IGLL5, IGLV1-36, IGLV2-18, IGLV2-28, IGLV2-33, IGLV3-10, IGLV3-12, IGLV3-17, IGLV3-21, IGLV3-32, IGLV4-3, IGLV7-43, IGLV8-61, IGLV9-49, IGLVI-42, IGLVI-68, IGLVVII-41-1,
IGSF10, IGSF21, IGSF22, IGSF23, IGSF3, IGSF6, IGSF9, IGSF9B, IHH, IKBKB, IKZF2, IKZF4, IKZF5, IL11, IL11RA, IL12A, IL12A-AS1, IL12B, IL12RB2, IL15, IL16, IL17RC, IL19, IL1A, IL1B,
IL1R1, IL1RAP, IL20, IL21R, IL21R-AS1, IL22RA1, IL23A, IL27, IL2RA, IL2RB, IL32, IL40, IL4I1, IL4R, IL5, IL6R, IL6ST, IL6ST-DT, IL7, IL7R, IL9RP6, ILDR1, ILF2, ILF2P1, ILF3,
ILKAP, ILRUN-AS1, IMMP1L, IMMP2L, IMMT, IMP3, IMP3P1, IMP3P2, IMPA1, IMPA2, IMPACT, IMPDH1, INAVA, INF2, ING1, ING3, ING4, INHA, INHBA, INHBA-AS1, INHBE, INMT, INO80, INO80E, INPP4A,
INPP5A, INPP5B, INPP5E, INPP5K, INPPL1, INSIG2, INSL5, INSM1, INSM2, INSRR, INTS1, INTS10, INTS11, INTS12, INTS13, INTS14, INTS2, INTS3, INTS6, INTS6-AS1, INTS6P1, INTS7, INTS9, INVS, IP6K3,
IPCEF1, IPO11, IPO13, IPO4, IPO5, IPO7, IPO9-AS1, IQANK1, IQCB1, IQCF5, IQCH-AS1, IQCK, IQGAP1, IQGAP2, IQGAP3, IQSEC1, IQSEC2, IQSEC3, IQSEC3-AS3, IQSEC3P2, IQUB, IRAG1-AS1, IRAG2, IRAK1BP1, IREB2,
IRF1, IRF2BP1, IRF2BP2, IRF3, IRF4, IRF7, IRF8, IRF9, IRGQ, IRS4, IRX3, IRX4, IRX5, ISCU, ISG15, ISG20, ISG20L2, ISL1, ISL1-DT, ISLR2, ISLR2-AS1, IST1, ITCH, ITFG1, ITFG2,
ITFG2-AS1, ITGA10, ITGA11, ITGA3, ITGA4, ITGA5, ITGA7, ITGA9, ITGA9-AS1, ITGAD, ITGAE, ITGAL, ITGAM, ITGAX, ITGB1, ITGB1-DT, ITGB2, ITGB2-AS1, ITGB3BP, ITGB4, ITGB5, ITGB6, ITGB7, ITIH3, ITK,
ITM2C, ITPA, ITPKB, ITPR1, ITPR1-DT, ITPRID1, ITPRID2, ITPRIPL2, ITSN1, ITSN2, IVNS1ABP, IWS1, IYD, IZUMO4, JADE1, JADE2, JAG2, JAK2, JAKMIP1, JAM2, JCAD, JMJD1C, JMJD4, JMJD7, JOSD2,
JPH1, JPH3, JPH4, JRK, JRKL, JSRP1, JTB-DT, JUP, KALRN, KANK1, KANK2, KANK4, KANSL1, KANSL2, KANSL3, KASH5, KAT2A, KAT5, KAT6B, KAT8, KATNA1, KATNAL1, KATNAL2, KATNB1, KAZALD1,
KAZALD1-DT, KAZN, KBTBD11, KBTBD11-AS1, KBTBD2, KBTBD4, KCNA1, KCNA10, KCNA2, KCNAB1-AS1, KCNAB2, KCNB1, KCNC1, KCNC2, KCNC4, KCNC4-DT, KCND1, KCND3, KCND3-AS1, KCNH3, KCNH5, KCNIP1, KCNIP2, KCNIP2-AS1, KCNJ12,
KCNJ14, KCNJ15, KCNJ2, KCNJ3, KCNK1, KCNK10, KCNK18, KCNK3, KCNK4-CATSPERZ, KCNK7, KCNMA1, KCNMA1-AS1, KCNMB3, KCNN2, KCNN3, KCNQ1, KCNQ2, KCNQ3, KCNQ4, KCNT1, KCNV1, KCNV2, KCP, KCTD1, KCTD11,
KCTD13, KCTD15, KCTD16, KCTD17, KCTD19, KCTD3, KCTD8, KCTD9, KDM2A, KDM2B, KDM3B, KDM5A, KDM5B, KDM5C, KDM6A, KDM7A, KDM7A-DT, KDM8, KDSR, KEAP1, KEL, KGD4, KHDC1, KHDC1-AS1, KHNYN,
KIAA0040, KIAA0319L, KIAA0513, KIAA0753, KIAA0825, KIAA0930, KIAA1191, KIAA1217, KIAA1328, KIAA1614, KIAA1755, KIAA2012, KIAA2013P1, KICS2, KIF11, KIF12, KIF13A, KIF13B, KIF14, KIF17, KIF18B, KIF1A, KIF1B, KIF1C, KIF20A,
KIF21A, KIF21B, KIF25, KIF26B, KIF2A, KIF2B, KIF2C, KIF3A, KIF3B, KIF5A, KIF9, KIFBP, KIFC1, KIFC2, KILH, KIN, KIRREL1, KIRREL2, KISS1, KITLG, KLC1, KLC2, KLC3, KLC4, KLF10,
KLF13, KLF14, KLF15, KLF18, KLF3, KLF4, KLF4P1, KLF6, KLF8, KLHDC1, KLHDC10, KLHDC4, KLHDC7A, KLHDC8B, KLHDC9, KLHL1, KLHL10, KLHL12, KLHL18, KLHL20, KLHL21, KLHL22, KLHL24, KLHL26, KLHL27,
KLHL28, KLHL29, KLHL32, KLHL36, KLHL42, KLHL5, KLHL6, KLK1, KLK10, KLK11, KLK12, KLK13, KLK15, KLK2, KLK3, KLK4, KLK5, KLK9, KLLN, KLRF1, KLRG1, KMT2A, KMT2B, KMT2C, KMT2D,
KMT2E, KMT5B, KMT5C, KNCN, KNDC1, KPLCE, KPNA1, KPNA2, KPNB1, KRABD1, KRABD2, KRAS, KRCC1, KREMEN2, KRI1, KRIT1, KRT13, KRT15, KRT16, KRT16P4, KRT17, KRT18P2, KRT18P55, KRT18P56, KRT4,
KRT40, KRT42P, KRT5, KRT6A, KRT6B, KRT6C, KRT7, KRT75, KRT77, KRT78, KRT79, KRT8, KRT80, KRT82, KRT86, KRT8P12, KRT9, KRTAP10-3, KRTAP10-4, KRTAP10-8, KRTAP12-1, KRTAP16-1, KRTAP3-4P, KRTAP5-6, KRTAP5-7,
KRTAP9-3, KRTAP9-8, KRTCAP2, KRTDAP, KSR1, KSR2, KTN1, KTN1-AS1, KY, KYAT1, L34079.2, L3HYPDH, L3MBTL1, L3MBTL3, L3MBTL4, LACRT, LACTB, LAD1, LAG3, LAIR2, LAMA3, LAMA4, LAMA5, LAMA5-AS1, LAMB1,
LAMB2, LAMB3, LAMP1, LAMP3, LAMTOR1, LAMTOR2, LAMTOR5, LAMTOR5-AS1, LANCL2, LAP3, LAPTM5, LARGE-AS1, LARGE2, LARP1, LARP1B, LARP4, LARP4B, LARS1, LARS2, LAT, LAT2, LAX1, LBH, LBR, LBX1-AS1,
LBX2, LBX2-AS1, LCA5, LCA5L, LCE1C, LCE3A, LCE3B, LCE3E, LCEP2, LCIIAR, LCK, LCMT1-AS2, LCMT2, LCN10, LCN12, LCN15, LCN2, LCN8, LCNL1, LCORL, LCP1, LCP2, LDAF1, LDB3, LDHBP1,
LDLR, LDLRAD2, LDLRAD4, LDLRAP1, LDOC1, LEF1, LEFTY2, LEKR1, LEMD1-DT, LENG1, LENG8, LENG8-AS1, LENG9, LETM1, LETM2, LEUTX, LFNG, LGALS3, LGALS3BP, LGALS4, LGALS7, LGALS7B, LGALS8, LGALS9, LGALSL,
LGI1, LGI4, LGMN, LGR4-AS1, LGR6, LHCGR, LHFPL2, LHFPL4, LHX1, LHX1-DT, LHX2, LHX6, LHX8, LHX9, LIAT1, LIF-AS1, LIF-AS2, LIFR, LIFR-AS1, LIG1, LIG3, LIG4, LILRA1, LILRA2, LILRB2,
LILRB4, LIM2, LIMA1, LIMCH1, LIMD1, LIME1, LIMS1, LIMS2, LIN52, LIN7C, LINC-PINT, LINC00112, LINC00173, LINC00184, LINC00207, LINC00239, LINC00261, LINC00290, LINC00294, LINC00303, LINC00316, LINC00343, LINC00351, LINC00452, LINC00463,
LINC00466, LINC00471, LINC00473, LINC00474, LINC00479, LINC00487, LINC00499, LINC00540, LINC00543, LINC00552, LINC00554, LINC00574, LINC00575, LINC00592, LINC00604, LINC00619, LINC00628, LINC00642, LINC00659, LINC00661, LINC00662, LINC00668, LINC00681, LINC00689, LINC00710,
LINC00856, LINC00863, LINC00869, LINC00877, LINC00881, LINC00886, LINC00896, LINC00906, LINC00910, LINC00922, LINC00926, LINC00928, LINC00941, LINC00942, LINC00945, LINC00951, LINC00964, LINC00968, LINC00972, LINC00974, LINC00996, LINC01005, LINC01016, LINC01018, LINC01056,
LINC01066, LINC01089, LINC01098, LINC01121, LINC01144, LINC01152, LINC01191, LINC01194, LINC01206, LINC01210, LINC01229, LINC01231, LINC01252, LINC01257, LINC01260, LINC01270, LINC01273, LINC01276, LINC01287, LINC01291, LINC01342, LINC01350, LINC01353, LINC01364, LINC01386,
LINC01396, LINC01398, LINC01402, LINC01429, LINC01451, LINC01471, LINC01474, LINC01497, LINC01498, LINC01501, LINC01502, LINC01523, LINC01524, LINC01531, LINC01535, LINC01553, LINC01558, LINC01559, LINC01605, LINC01606, LINC01619, LINC01627, LINC01630, LINC01635, LINC01648
